Synaptic term: regulation of synaptic vesicle neurotransmitter loading
Species: Homo sapiens
Database: SynGO expert annotations, shown on human orthologs
Identifier: GO:0099162
Parent terms: under synaptic vesicle neurotransmitter loading

Genes annotated directly (2):
- GAPDH (glyceraldehyde-3-phosphate dehydrogenase): (Intact tissue, Antagonist / agonist, Antibody, Western blot, Biochemical fractionation, Transmembrane transport assay) PMID 12488440
- SLC10A4 (solute carrier family 10 member 4): (Intact tissue, Cell-free system, Genetic transformation, Electrophysiology, Transmembrane transport assay) PMID 25176177
